Gene list: BL2264 (DOCK9)
Species: Homo sapiens
Database: Harmonizome dataset NURSA Protein Complexes
Set type: protein complex
Association: protein-protein complex associations by identification of protein in complex recovered using IP-MS
Measurement: protein complex by immuno-precipitation followed by mass spectrometry

Genes (110):
ACTB, ACTC1, ACTG1, ACTG2, AHNAK, ANP32A, ANP32E, ANXA2, ARMC7, BORCS6, C2orf15, CABIN1, CALML5, CCT4, CCT6A, CDSN, CKMT1A, CLTC, CRYBG1, CUEDC2, DCD, DDB1, DLC1, DLST, DNAH6,
DSG1, DSP, EEF1A1, EPRS1, FILIP1L, FLG2, FLNA, FLNB, H2AC8, HECTD3, HELB, HM13, HNRNPU, HRNR, HSP90AA1, HSP90AB1, HSPA1B, HSPA2, HSPA5, HSPA6, HSPA8, HSPB1, IGFBP3, INTS7, JUP,
LAS1L, LDHA, LDHB, LIMS2, LMNA, LYZ, MAGEB6, MAP6, MAPK8IP3, MIS18A, MYBPHL, NEDD1, OGDH, OIP5, OSCP1, P4HA1, PCNA, PECR, PELP1, PKP1, PLOD1, PRDX2, RAB3GAP1, RAD54L2, RCCD1,
RIF1, RPL11, RPLP1, RPLP2, RPS27A, S100A9, SENP3, SERPINB12, SKP1, SPACA7, SQSTM1, SRP14, TBC1D2B, TEX10, TKT, TOP2B, TPI1, TTLL2, TTN, TUBA1B, TUBA3E, TUBB, TUBB2A, TUBB4B, TUBB6,
TUBB7P, UBA1, UNC13A, VIM, WDFY4, WDR54, YWHAZ, ZNF516, ZNF653, ZZEF1
